Organism: Homo sapiens
Source: Harmonizome dataset COMPARTMENTS Text-mining Protein Localization Evidence Scores
Set type: cellular component
Association: protein-cellular component associations from automated text-mining of biomedical literature
Measurement: association by text-mining

Genes (307):
SERPINA2, CSHL1, CHAT, CD79A, RNF112, NGF, PTPN13, MMAA, STX2, ACP7, ACHE, STRADB, CFB, ST8SIA2, TCF4, PLS1, STATH, ANGPTL6, UPK1A, OPRPN, FAM20C, CLEC3A, CLEC2B, CLEC10A, MAP3K20,
CEACAM6, TLR2, LGALS7, CD55, GALE, CLEC2A, CILK1, EQTN, FN1, ANXA4, STX1A, EFEMP1, CD46, CA4, NGFR, MUC3A, NPHS1, UMOD, SUMF2, MUC20, BRCA1, FUT1, CXCL8, TLR4, ST13,
BRCA2, GIN1, OVGP1, PAQR5, TNF, ALB, CP, LTB, ANKS1B, IL1B, LAP3, CD2, CWC15, OR5K1, SACK1H, PVALB, FZD10, CYGB, LTF, MUC4, MUC13, MGAT4C, IL1A, REG3A, TMEM131,
TSPEAR, ZNF174, TP53, BDNF, CEACAM1, MCM8, DNAH8, SAA1, CLPB, IL6, HRC, DHX9, TSNAX, KRT37, RHO, COMP, HEG1, CPZ, SERPINB3, CAMP, KRT13, EPN2, FGF2, ISL1, DNTTIP2,
PRF1, SERPINH1, SHC4, CYP4V2, ALPG, ALPL, ALPP, TSPO, AIDA, SELPLG, PIGG, MUC5B, GCSAM, BCAN, CEACAM3, B4GALT4, MUC2, ACKR1, MORF4, PAX2, CTSA, RNASE3, BTNL2, TRAPPC3, CSF1R,
POTEI, RBMS2, TLR5, ACT, HTR1A, POTEF, ICAM1, NANP, KIR2DL3, GP2, MSH2, PAEP, MYD88, PCDH8, ANKRD42, NTF4, FAR2, PDCL3, CD4, SERPINF2, CNTF, ADGRG1, ACTG2, SST, PPARGC1B,
CSN1S1, PAX8, YME1L1, UPK3A, USHBP1, EPN3, DMBT1, SSH2, RNF167, MRS2, GLB1, HTRA1, LGR5, ACTA2, SERPINB6, TRIM71, MBP, VCX3B, VCX, VCX2, TAPBP, USE1, CDHR2, LYZ, TAC1,
SSH3, GFAP, CDK5R2, SECISBP2, HSPD1, SLC35D2, SLAMF7, VCX3A, CINP, PIR, ANXA6, PEG3, KAT2B, F12, ARHGAP8, PPIE, ESD, DDIT3, LY96, CSF2, TOB1, DBH, HAS1, HGD, GAPDHS,
CD209, CALB2, KLHL27, SEPTIN7P2, SEBOX, TRAPPC8, DSC3, CCL2, YJU2B, GAPDH, PTGS2, PXN, IGHV3-30, LHX8, SHMT1, NAA15, KRT4, MPEG1, UGDH, FGF9, PIGY, GAL, SPATA21, SRC, PLG,
TCF21, ITGAM, CAMLG, MARCKSL1, OPRD1, DSE, HPSE2, CELSR3, SPG7, BCHE, DLL1, TH, AK1, LONP1, GREM2, NUPR1, SAA4, CLPP, CKAP2, GNRH1, NPTX1, LHX9, SI, JUN, DEFB103A,
FOS, IGHG1, MGAM, HMGA2, SLC6A17, PPP1R14A, PTMS, SELE, DEFA5, CALB1, DHRS2, FEZF2, B3GALNT1, AFG2A, FAIM2, CES2, OBSL1, SRI, C7, NTF3, WNT2, GLUL, NAAA, DNASE1L1, APOLD1,
RPAP3, TF, WFDC2, QPRT, TXNL4B, DSPP, CNTN2, APP, ACAP3, MSRA, RIOX2, LOXL1, ATN1, YES1, VAV2, ECE1, RPGR, EPS8, EZR, RBSN, SAMM50, ZMPSTE24, LARS1, CPB1, DROSHA,
BBOX1, HSPA9, NRG1, FSCN2, ATF3, GPR162, ERBB4

Gene list: pilus
A proteinaceous hair-like appendage on the surface of bacteria ranging from 2-8 nm in diameter. (Gene Ontology, GO_0009289)
